# maturation of 5S rRNA

Organism: Drosophila melanogaster
Source: Gene Ontology annotations
Aspect: biological process
Evidence codes: IBA biological aspect of ancestor

Any process involved in the maturation of a precursor 5S ribosomal RNA (rRNA) molecule into a mature 5S rRNA molecule.

Genes annotated directly (1):
- CG6686 (uncharacterized protein): involved in, IBA

Identifier: GO:0000481
Parent terms: is a rRNA processing
